NCIH2106 LUNG
Homo sapiens, Enrichr library Cancer Cell Line Encyclopedia

Set type: genes highly expressed in a cancer cell line relative to other lines
Resource: https://portals.broadinstitute.org/ccle/home

Genes (465):
RASGEF1B, CHST9, PPM1L, OTOF, EFR3B, PAXBP1-AS1, MSH4, VWA5B2, MT3, DLX4, ST8SIA3, TRAPPC12, POMC, SLITRK1, ACTR5, SRPK3, INPP5J, CCDC83, FRMPD3, TPTE2P6, SYNJ1, HACL2, FOXJ1, FBLL1, DAND5,
LOC100507321, CFAP61, SCGN, CCDC40, KIRREL2, RDH12, CYB5R1, CRMA, RAB3C, MPP3, HOMER2, LOC100506802, ADGRB1, KIF19, LRTM2, SCGB1D1, ESPN, FOXD2-AS1, TMEM74, TRIM62, MAPK8IP2, TCTA, ADGRB2, DACH2, SDCCAG8,
EWSAT1, CDK5R2, MLYCD, RFPL1S, IGSF5, GNAO1, WIPF3, CDH15, SLC30A2, AKNAD1, FLYWCH2, LOC100506798, ADAD1, LOC441869, ATRNL1, LOC100303728, TMEM198, STX1A, LPL, KRTAP17-1, GNG4, NEUROD2, EFNA3, ATOH7, ZNF76,
ISLR2, CSDC2, CLDN9, CACNB2, CDH23, BRINP1, NIM1K, NAALADL1, SORCS3, SLC8A2, CTNND2, ZNF385A, AFDN-DT, CIMIP2C, GRIK3, DDX1, NECAB1, MAP7D2, PRSS53, PCP4, CACFD1, LOC100506083, SYP, SLC35D3, NEFH,
KCNMB2, ADGB, LOC100507360, ATP8A2, C3orf80, GPR6, POU4F1, RBFOX1, KCND2, PTPRT, MAST1, LHFPL5, TP73, PIDD1, OCA2, RTN4RL2, ZDHHC15, LOC388780, MATCAP1, COL22A1, CAMKV, ATOH1, LOC100271722, NSG1, KRT85,
RBFOX3, SCN3B, CHRNA1, RPGRIP1L, CFAP206, NAT16, GAREM2, USH2A, LHFPL4, DCLK3, ARHGEF9, COL9A2, DNAAF3, NBAS, FGF12, SPMIP5, PSMG3-AS1, SYN1, FAM217A, ST7-AS1, ESRRG, DPYSL5, LINC00471, GET1, C19orf73,
H2BC21, SLC25A34, GABRD, ENHO, SLC22A17, MYO7A, SLC25A27, TMEM74B, CARTPT, PCBP3, SPSB4, APBB1, MFAP4, ELAVL4, LINC00955, MYCNOS, GTSE1-DT, SLC17A6, GRM4, CLTCL1, CDH24, ELMOD1, NEFL, LELP1, TFAP2B,
INKA2, CRTAC1, MEAF6, C1orf35, DYNC1LI1, CA10, FAM161B, C4orf54, DACT3, LRRC8C-DT, CAMTA1, CHGA, NRGN, AMPH, SLC12A5, SAP25, LOC283731, NRSN1, ODAD2, NEXMIF, SCGB1D2, PSTPIP1, SLC4A3, C2orf81, SH3GL2,
HHATL, ACSL6, COQ6, STXBP5L, MBLAC1, ART5, SOX6, VANGL2, DUSP28, LOC100128139, CFAP410, EFS, LINC00052, TP53AIP1, KRT9, SPTBN2, EGFEM1P, SH3BGR, PLCH2, COLEC11, ACAP3, SNX32, KCNT1, MPPED2, RHCE,
OTUD7A, LOC100652972, MADD, LOC100507468, C1orf87, ANO3, THRA, LINC00421, POU4F3, SEPTIN3, DYDC2, LMOD2, GTPBP1, RHBDL3, DKFZP434J0226, LOC100506409, STARD8, NALF2, TRARG1, RAPGEFL1, RND2, TCEAL2, DOC2A, SMTNL2, PRPH,
KCNA4, PCSK2, CDKAL1, FAM184B, SEMA3E, LOC100506128, SHE, PPP1R1A, LOC100505738, RTN1, SEMA6C, CCP110, INSM1, LOC100507353, PRR5, FXYD6, LKAAEAR1, GRK4, TAGLN3, TRIM44, CNIH2, NAPB, ATP6V1G2, RASD2, HCN3,
TCERG1L, CYP39A1, MDH1B, SEZ6, EPHA10, MIAT, LOC100652791, BRINP2, FNDC5, CACNA1D, SLC7A4, NCAPH2, EFHC2, FBXL8, SIRT2, RPS6KA6, LOC100289361, PLAAT1, MAGIX, KRT20, DLX3, C2CD4C, PRDM13, FGGY, TLX3,
NDRG4, TMEM121B, LOC100130700, LOC100131607, ZNF337, ADGRF5, PARD6A, RAB9B, SEZ6L, ASIC3, CABP7, CLSTN2, TMEM52, TMCC2, RD3, FAM201A, ANKEF1, POU4F2, NUBP2, ENOX2, MYT1, DNAI7, LOC284865, HES6, SOWAHA,
TLCD3B, GH2, TTLL1, ATP2B3, FANCC, NPY, LOC255512, SNAP91, MAB21L1, BEST3, LOC441204, TDH, LMO1, SNAP25, ZMYND10, LOC100507603, CHD5, DUSP15, FAM184A, SLITRK4, DUSP26, RNF32-DT, CYP46A1, GGT6, ZCWPW1,
CLUL1, ZNF821, FCN2, CRABP1, DDX25, TMEM132E, CIB2, DSCAML1, PHF21B, NRXN1, LOH12CR2, MT1G, SYT2, TUT1, GFI1, C14orf93, RAB26, SYN2, PHLDB3, IPO13, BSN, ANO5, AP3B2, GPC3, MARK1,
LOC100128239, LHX3, ZSCAN10, SAMD14, LMF2, NHLH1, LOC100127891, IGSF22, AKAIN1, MGC2889, KCNN2, RAP1GAP, HDAC6, MYCN, KCNH2, TDRD6, SPATA42, CCNB3, CAMK2B, MYO15A, RUNDC3A, WNT4, XK, CCDC178, NEFM,
SPARCL1, LOC150051, NUDT16L1, DPP6, USH1G, CNTN2, HEPACAM2, LOC100289098, PDXP, HPCA, SYT7, SYCE1L, SULT4A1, TMEM63C, CHST8, UNC80, KCNH6, HS3ST2, SRRM3, NOS1AP, SCN4B, ANKRD26P3, GNG8, CRB1, C21orf58,
PJVK, CNTN3, SCGB2A1, NHLH2, C1QB, PRKG2, ACTL6B, CACNA2D2, GRM2, TUBA4B, TERF2IP, UNC79, CBLN2, CCHCR1, TDRD10, CNPY1, FOXN1, LOC554206, NRIP2, CRYBA2, SYT5, ADAM11, KATNB1, B3GAT1, SCG3,
ATP2B2, ARHGAP39, FLJ22184, SYT9, LOC389023, UNC5A, LOC100506126, PPP1R3E, CALN1, PLCD4, FLJ35390, NGB, HOXD3, PLA2G7, WWOX
